Organism: Homo sapiens
Source: Human Phenotype Ontology gene annotations

Genes with this phenotype in their diseases (10):
- ABCA4 (ATP binding cassette subfamily A member 4): Stargardt disease (ORPHA:827, frequent)
- CNGB3 (cyclic nucleotide gated channel subunit beta 3): Stargardt disease (ORPHA:827, frequent)
- ELOVL4 (ELOVL fatty acid elongase 4): Stargardt disease (ORPHA:827, frequent)
- SLC24A5 (solute carrier family 24 member 5): Oculocutaneous albinism type 6 (ORPHA:370097, very frequent)
- PROM1 (prominin 1): Stargardt disease (ORPHA:827, frequent)
- FOXC1 (forkhead box C1): Isolated aniridia (ORPHA:250923, very frequent)
- PRPH2 (peripherin 2): Stargardt disease (ORPHA:827, frequent)
- PAX6 (paired box 6): Isolated aniridia (ORPHA:250923, very frequent)
- MYO5A (myosin VA): Neuroectodermal melanolysosomal disease (ORPHA:33445, occasional)
- TRIM44 (TRIM family member 44): Isolated aniridia (ORPHA:250923, very frequent)

Further genes annotated to more specific terms (16):
- EPG5 (ectopic P-granules 5 autophagy tethering factor)
- DPYD (dihydropyrimidine dehydrogenase)
- NDP (norrin cystine knot growth factor NDP)
- MAF (MAF bZIP transcription factor)
- WT1 (WT1 transcription factor)
- HPS6 (HPS6 biogenesis of lysosomal organelles complex 2 subunit 3)
- COL18A1 (collagen type XVIII alpha 1 chain)
- MPDZ (multiple PDZ domain crumbs cell polarity complex component)
- EBP (EBP cholestenol delta-isomerase)
- ATOH7 (atonal bHLH transcription factor 7)
- LYST (lysosomal trafficking regulator)
- FZD4 (frizzled class receptor 4)
- MSL2 (MSL complex subunit 2)
- HMX1 (H6 family homeobox 1)
- LAMB2 (laminin subunit beta 2)
- SLC45A2 (solute carrier family 45 member 2)

Phenotype: Aplasia/Hypoplasia of the macula
Identifier: HP:0008059
Synonyms: Absent/underdeveloped macula
Parent terms: is a Abnormal macular morphology; is a Aplasia/Hypoplasia of the retina
Child terms with annotated genes: Macular hypoplasia (16); Macular agenesis (2)
